Organism: Homo sapiens
Source: Harmonizome dataset HMDB Metabolites of Enzymes
Set type: metabolite
Association: protein-metabolite associations by manual literature curation
Measurement: association by literature curation

Genes (34):
APOB, LIPG, SLC27A1, CES1, CPT2, DGAT1, DGAT2, PNPLA4, PNLIP, APOA5, LPL, CPT1A, P4HB, APOA4, APOE, APOC3, MOGAT3, MOGAT2, LIPC, LIPA, CETP, MTTP, PNLIPRP1, CD36, PLB1,
MGLL, APOA1, MOGAT1, PNPLA3, LIPF, LIPE, CEL, PNLIPRP2, CPT1B

Gene list: TG(20:3n6/18:4(6Z,9Z,12Z,15Z)/22:6(4Z,7Z,10Z,13Z,16Z,19Z))
Link: http://www.hmdb.ca/metabolites/HMDB53951
